# combined oxidative phosphorylation deficiency 12

Organism: Homo sapiens
Source: Alliance of Genome Resources disease annotations
Evidence codes: IAGP association of genotype and phenotype

A combined oxidative phosphorylation deficiency characterized by infantile onset of hypotonia and delayed psychomotor development or developmental regression that has material basis in homozygous or compound heterozygous mutation in the EARS2 gene on chromosome 16p12.2.

Associated genes (1):
- EARS2 (glutamyl-tRNA synthetase 2, mitochondrial): implicated, IAGP

Identifier: DOID:0111493
Synonyms: COXPD12; EARS2-RELATED CONDITION; EARS2-RELATED DISORDERS; leukoencephalopathy-thalamus and brainstem anomalies-high lactate syndrome; leukoencephalopathy with thalamus and brainstem involvement and high lactate; LTBL
Parent terms: is a autosomal recessive disease; is a combined oxidative phosphorylation deficiency; is a Leukoencephalopathies
